# MIA-PACA-2

Organism: Homo sapiens
Source: Harmonizome dataset COSMIC Cell Line Gene CNV Profiles
Set type: cell line
Association: gene-cell line associations by copy number variation of gene across cell lines
Measurement: copy number variation by microarray

A immortal human cell line cell that has the characteristics: Human cell line derived from pancreatic cancer. TKG0227(Deposited from Tohoku Univ.) (Cell Line Ontology, CLO_0050101)

Low copy number (54):
- MIR4466 (microRNA 4466)
- ARID1B (AT-rich interaction domain 1B)
- TUSC3 (tumor suppressor candidate 3)
- ARHGEF10 (Rho guanine nucleotide exchange factor 10)
- MIR596 (microRNA 596)
- CLN8 (CLN8 transmembrane ER and ERGIC protein)
- IQCJ-SCHIP1 (IQCJ-SCHIP1 readthrough)
- MFSD1 (major facilitator superfamily domain containing 1)
- IQCJ (IQ motif containing J)
- CSMD3 (CUB and Sushi multiple domains 3)
- LAMA2 (laminin subunit alpha 2)
- SNORA37 (small nucleolar RNA, H/ACA box 37)
- MBD2 (methyl-CpG binding domain protein 2)
- DCC (DCC netrin 1 receptor)
- SGCZ (sarcoglycan zeta)
- NDP (norrin cystine knot growth factor NDP)
- FUNDC1 (FUN14 domain containing 1)
- MAOA (monoamine oxidase A)
- EFHC2 (EF-hand domain containing 2)
- USP17L2 (ubiquitin specific peptidase 17 like family member 2)
- MAOB (monoamine oxidase B)
- USP17L7 (ubiquitin specific peptidase 17 like family member 7)
- DUSP21 (dual specificity phosphatase 21)
- HLA-H (major histocompatibility complex, class I, H (pseudogene))
- HLA-J (major histocompatibility complex, class I, J (pseudogene))
- FAM86DP (family with sequence similarity 86 member D, pseudogene)
- KDM6A (lysine demethylase 6A)
- OR52N5 (olfactory receptor family 52 subfamily N member 5)
- MLLT3 (MLLT3 super elongation complex subunit)
- MIR4474 (microRNA 4474)
- MIR491 (microRNA 491)
- SNORA30 (small nucleolar RNA, H/ACA box 30)
- FOCAD (focadhesin)
- HACD4 (3-hydroxyacyl-CoA dehydratase 4)
- IFNB1 (interferon beta 1)
- IFNW1 (interferon omega 1)
- IFNA21 (interferon alpha 21)
- IFNA4 (interferon alpha 4)
- IFNA17 (interferon alpha 17)
- IFNA16 (interferon alpha 16)
- IFNA7 (interferon alpha 7)
- IFNA10 (interferon alpha 10)
- IFNA14 (interferon alpha 14)
- IFNA22P (interferon alpha 22, pseudogene)
- HCG4B (HLA complex group 4B)
- IFNA5 (interferon alpha 5)
- KLHL9 (kelch like family member 9)
- IFNA6 (interferon alpha 6)
- IFNA13 (interferon alpha 13)
- IFNA2 (interferon alpha 2)
- OR52N1 (olfactory receptor family 52 subfamily N member 1)
- IFNA8 (interferon alpha 8)
- IFNA1 (interferon alpha 1)
- IFNE (interferon epsilon)
